reductase
Homo sapiens, Harmonizome dataset GeneRIF Biological Term Annotations

Set type: biological term
Association: gene-biological term associations from literature-supported statements describing functions of genes
Measurement: association by literature curation

Genes (184):
ACE, ACTG1, ACTG2, ADH5, AKR1A1, AKR1B1, AKR1B10, AKR1B15, AKR1C1, AKR1C2, AKR1C3, AKR1C4, AKR1D1, AKR1E2, AKR7A2, AMFR, ANXA2, APOA1, AS3MT, ATF2, ATM, AUP1, BDH2, BLVRA, BRD2,
CAT, CBR1, CBR3, CBR4, CBS, CCND1, CDC25B, CDC25C, CDKN2A, CHGA, CKM, CMPK1, CPB2, CRYM, CRYZ, CTSD, CYB5A, CYB5B, CYB5R3, CYB5R4, CYBRD1, CYP11A1, CYP2B6, CYP2C9, CYP2D6,
CYP2S1, CYP3A4, CYP3A5, DCK, DCXR, DECR1, DHCR24, DHCR7, DHFR, DHRS2, DHRS3, DHRS4, DNAJC10, DPYD, ENTPD1, F2, F5, FAR1, FAR2, FDXR, FHIT, FMO3, FOXO1, FOXO3, GLRX,
GMPR2, GPX1, GPX4, GRHPR, GSK3B, GSR, GSTO1, H6PD, HBB, HIF1A, HMGCR, HMOX1, HSD11B1, HSPA5, ICAM1, IFI30, IL6, INSIG1, INSIG2, ITGB2, ITGB3, KDSR, LBR, LDLR, MAP2K2,
MBTPS1, MDM2, MIR21, MIR214, MMAB, MSRA, MSRB2, MSRB3, MTARC1, MTARC2, MTHFR, MTR, MTRR, MYC, NFAT5, NFE2L2, NFKB1, NGB, NQO1, NQO2, NR0B2, NR3C1, NR5A2, NRG1, PARK3,
PECR, PGK1, PLAU, POR, PRDX1, PRDX3, PRDX5, PTGES, PTGS2, PTHLH, PTK2, RARA, RDH10, RDH11, RDH14, RRM1, RRM2, RRM2B, RUNX2, SAMHD1, SCARA3, SDHA, SDHB, SELENOK, SELENOS,
SERPINB3, SERPINB4, SERPINE1, SESN2, SHMT1, SLC19A1, SLC6A6, SNCA, SOD1, SPR, SRD5A1, SRD5A2, SRD5A3, SREBF2, STEAP2, TECR, TGFB1, TGFB2, TM7SF2, TMX4, TNF, TP53, TPMT, TXN, TXN2,
TXNRD1, TXNRD2, TXNRD3, TYMS, UQCRB, VCP, VDAC1, VEGFA, VKORC1
